TFAP2E human tf ARCHS4 coexpression
Homo sapiens, Enrichr library ARCHS4 TFs Coexp

Set type: genes whose expression correlates most with the named gene across public RNA-seq samples
Resource: http://amp.pharm.mssm.edu/archs4

Genes (299):
HLA-W, CTD-2228K2.2, VAMP8, AC004057.1, TRBV10-1, TNFSF12, RP11-771F20.1, IGSF21, CIRBP, TRBC2, PABPC1P7, AC010468.1, MT2P1, LYL1, MICD, GSTK1, PVRIG, PPP1R2P1, RPS26P31, RP11-2C24.5, ABC7-42391500H16.4, MFNG, RP11-118H4.1, RP11-345J4.6, TMSB4XP1,
RPS15P5, TXNP5, CHST13, PABPC1P4, RP11-445N18.3, AC008155.1, LINGO3, BCL7B, ACAP1, PTGER1, KRT18P57, RP3-423B22.5, CD37, RP11-551L14.7, CHN2, POLR3E, CD27, KRT8P37, RP11-174N3.4, VDAC1P2, TRAPPC6A, TIPE2, OR52N4, SLC25A5P2, TRBV14,
TYK2, RP3-477O4.5, RP11-367G18.2, AC008264.4, RP11-521C10.1, FAM30B, STK11IP, RPL3P2, POLR1HASP, RP11-100N21.1, AP000281.1, TRAV4, GIT2, HNRNPKP2, DDX11L5, MPL, SPDYE11, BTF3L4P3, CDK5R2, AC005517.3, H3-5, RP11-777J24.1, C19orf67, TRAF3IP3, CELF5,
OR2T8, HSBP1L1, CTSW, ORAI1, RP11-178L8.4, ATP6V1G1P3, AC010733.5, RP11-134G8.6, TERF1P3, AC019206.1, RP11-32P22.1, RP1-34B20.4, PRR13P3, PTPRCAP, CCDC42, RP1-182O16.1, HEXD, GSDMD, RP11-706O15.8, AC079250.1, ARHGDIB, TRBV7-8, GLI4, AC068491.3, RP13-93L13.1,
AL133244.1, TMEM175, RPL18AP15, HSH2D, UBA7, AC002985.3, GZMH, LAT2, KLRC4-KLRK1, RPL7AP66, TTC24, RP11-467L13.4, RP11-520P18.1, CD74, RP11-10G12.1, CBFA2T3, YWHAZP3, MACROH2A1, RPL37P2, RASSF5, QTRT1, FGD2, RP11-482L11.1, TRAJ30, RPL21P111,
MEI1, DPRXP1, ERG, RPS6P12, RPL7P47, SIGLEC22P, AL356585.2, KLRG1, SLC61A1, RP11-1029F8.1, RP11-22B23.2, RP11-356I18.1, GAPT, PRSS57, RBMX2P2, STING1, AC016712.2, AVP, HLA-DMA, NFE2, NTS, NONOP2, RPL23AP57, RP1-40G4P.1, PCBP2P1,
GMFG, NKX2-3, RAB4B, CTC-451P13.1, RPS3AP5, ACADS, RPS3AP25, CTD-2666L21.1, AF224669.3, RP11-79P5.3, ATP5MGP3, VDAC1P1, RP11-231C14.6, SMARCE1P3, RRP7BP, PFN1, RP11-318C24.1, HLA-DRB1, RPL38P4, ECSIT, WWP2, RP11-343C2.10, AP000936.1, RPL21P33, RP11-434I12.5,
RP11-831H9.11, P2RY8, RP11-567O18.1, UNC93B1, H2BC8, ARL6IP5, RPS26P3, RPL37P1, RP11-216L13.21, RPS26P47, RPL17P11, RP4-612B18.1, CTB-133G6.1, RASSF1, SHARPIN, CD52, KCNAB2, RP11-701I24.1, TRAV12-2, CD8B2, RP11-335G20.7, CTD-2313D3.1, DSTNP1, AC002075.4, HNRNPA1P72,
BTK, RPL22P19, BTBD10P1, MAP4K1, CEACAM21, TRAJ20, TRBJ2-7, FTH1P23, RPS27AP1, NINJ2, RPS26P11, LIMD2, TRAV14DV4, SH2B2, RBMX2P3, RPL22P11, RPL13P, CTC-448F2.6, AKR1C6P, GPSM1, RP11-681L4.2, RPL10AP2, RPL34P27, FRG1EP, RPL7P6,
RPL3P7, BAALC, AL137860.1, BNIP3P18, CTD-2647E9.1, MYL12AP1, CCR2, AC105339.1, COL24A1, OR2B6, COPE, AC002056.3, RP11-330L19.1, RP11-7D5.2, OR2T32P, PARVG, S100A11P2, HSPA4, C11orf21, RPL35P2, HOXA9, U91328.2, STAG3L3, C16orf54, TREML4,
RP11-317N8.4, RAC2, XXBAC-BPG181B23.6, ANTXRLP1, FOXD4, RP11-190C22.1, UCP2, RP11-162A23.5, RP11-564A8.4, USP8P1, SPDYE3, TSPAN32, RPL7P56, CD8B, ERHP1, AL356585.1, APOBEC3H, SIT1, EIF4A1P2, CALHM6, GZMA, CCIN, RPL39P36, FAM30C, RP11-448G4.2,
TRIM69, VAMP2, TMSB4XP2, TMEM134, PKMP1, AP1G2, INAFM1, IKZF4, NMI, EEF1GP3, SOCS2, DYNLT2, H4C8, NKG7, RPS3AP41, DGLUCY, TRBV12-4, RPS26P15, PLD4, LY6H, PYCARD, SH2D1A, SH2D3C, LCK
